Gene set: mitotic DNA damage checkpoint (GO:0044773)
Species: Caenorhabditis elegans
Database: WormEnrichr library GO Biological Process GeneRIF Predicted zscore
Set type: genes predicted for the term from their co-expression with genes already linked to it

Genes (200):
aap-1, alg-5, ani-1, apc-1, aptf-3, ari-1.4, B0205.9, bath-2, brf-1, C08F8.3, C13G5.2, C16C8.12, C17G10.1, C28A5.1, C30G12.6, C49F5.6, C50B6.3, C50E3.5, cbd-1, cdc-25.1, cep-1, citk-2, cku-70, cpb-3, ctnb-1,
cyb-2.2, cye-1, czw-1, D1044.6, deps-1, dna-2, dnsn-1, drp-1, drsh-1, dsb-2, dscc-1, duo-1, duo-3, dut-1, efl-1, egc-2, egg-3, eri-1, F23D12.2, F25G6.9, F26G1.1, F41G3.6, F46B6.5, F52B5.2, F52C6.2,
F55A11.4, F55A12.5, F56C9.6, F56D2.2, F57C9.4, fbxa-206, fem-3, gla-3, gld-3, gldr-2, glh-3, glp-1, gon-14, gon-4, H04D03.2, H31G24.3, har-2, hcp-1, hcp-4, herd-1, heri-1, him-1, him-17, hira-1, hop-1,
hpo-40, hrde-1, hrpk-2, hsr-9, htp-3, icp-1, ifet-1, ima-1, ima-2, ints-7, inx-22, isw-1, K09E3.7, K11H3.4, K12D12.5, klc-1, klp-19, let-99, lex-1, lin-54, lotr-1, marc-3, mbtr-1, mcm-10, mcm-3,
mcm-4, meg-1, meg-4, memi-1, memi-2, mex-5, mex-6, mip-1, mip-2, mre-11, msh-2, msh-6, mut-7, nasp-2, nefr-1, nemp-1, nmy-2, nos-1, npp-10, npp-14, npp-15, npp-6, ntl-2.2, oops-1, orc-1,
orc-4, pash-1, pgap-1, pid-5, pig-1, plk-1, plk-2, pold-1, pole-1, puf-5, puf-6, puf-8, R09A8.2, R119.1, R11D1.1, rad-51, rad-54.L, rcor-1, rev-3, rga-3, rmh-1, rod-1, rpb-3, rtel-1, samp-1,
scc-1, sep-1, set-24, sin-3, slx-1, smc-5, smc-6, snpc-1.2, snpc-4, spd-2, spd-5, spn-4, such-1, sumv-1, sun-1, syp-5, T05F1.2, T07C4.3, T16G12.6, T24D1.2, T26A5.2, tbc-2, tbcd-1, tdpt-1, tftc-3,
tim-1, trcs-2, ubxn-6, ufd-3, ulp-1, usip-1, usp28, W03C9.2, W06B4.1, wago-1, wdr-5.3, wee-1.3, xnd-1, xpf-1, Y106G6H.6, Y119C1A.1, Y24F12A.1, Y43E12A.3, ythc-2, zen-4, zif-1, zim-3, ZK973.1, zwl-1, zyg-9
